ventral anterior lateral line ganglion
Danio rerio, Alliance of Genome Resources curated wild-type expression

Identifier: ZFA:0001313
Synonyms: anteroventral lateral line ganglion
Parent terms: is a anatomical entity; is a anterior lateral line ganglion
Aspect: zebrafish anatomy

Genes expressed here (7):
- hmx3a (H6 family homeobox 3a): (Hatching:Long-pec, RNA in situ) PMID:20043901
- cdh10a (cadherin 10, type 2a (T2-cadherin)): (Pharyngula:Prim-15, RNA in situ) PMID:16488669
- smad1 (SMAD family member 1): (Pharyngula:High-pec, RNA in situ) PMID:20043901
- neurog1 (neurogenin 1): (Pharyngula:Prim-5, RNA in situ) PMID:17222818; (Pharyngula:Prim-5, RNA in situ) PMID:12736211; 1 more
- cdh6 (cadherin 6): (Pharyngula:Prim-15, RNA in situ) PMID:21584906; (Pharyngula:Prim-15, RNA in situ) PMID:16488669; 1 more
- chga (chromogranin A): (Hatching:Long-pec, RNA in situ) PMID:18586978; (Pharyngula:Prim-15, RNA in situ) PMID:18586978
- neurod1 (neuronal differentiation 1): (Pharyngula:Prim-5, RNA in situ) PMID:17222818; (Pharyngula:Prim-5, RNA in situ) PMID:20043901; 2 more
